Organism: Homo sapiens
Source: miEAA, NPInter mature

microRNAs (145):
hsa-miR-599, hsa-miR-219a-5p, hsa-miR-384, hsa-miR-126-3p, hsa-miR-592, hsa-miR-2115-3p, hsa-miR-449c-3p, hsa-miR-3065-3p, hsa-miR-16-1-3p, hsa-miR-548d-3p, hsa-miR-199a-5p, hsa-miR-374a-3p, hsa-miR-145-3p, hsa-miR-148b-3p, hsa-miR-630, hsa-miR-424-3p, hsa-miR-29b-2-5p, hsa-miR-448, hsa-miR-495-3p, hsa-miR-3130-3p, hsa-miR-548n, hsa-miR-371a-3p, hsa-miR-544a, hsa-miR-4279, hsa-miR-377-3p,
hsa-miR-143-3p, hsa-miR-542-3p, hsa-miR-891a-5p, hsa-miR-659-3p, hsa-miR-2278, hsa-miR-586, hsa-miR-559, hsa-miR-522-3p, hsa-miR-4328, hsa-miR-28-3p, hsa-miR-1265, hsa-miR-4310, hsa-miR-632, hsa-miR-516a-3p, hsa-miR-548j-5p, hsa-miR-20a-3p, hsa-miR-96-3p, hsa-miR-380-3p, hsa-miR-515-3p, hsa-miR-548w, hsa-miR-760, hsa-miR-217-5p, hsa-miR-1244, hsa-miR-532-3p, hsa-miR-3139,
hsa-miR-628-3p, hsa-miR-134-5p, hsa-miR-519b-3p, hsa-miR-5688, hsa-miR-876-3p, hsa-miR-9-5p, hsa-miR-889-3p, hsa-miR-199b-3p, hsa-miR-516b-3p, hsa-miR-500b-5p, hsa-miR-300, hsa-miR-15a-3p, hsa-miR-1253, hsa-miR-423-3p, hsa-miR-548b-3p, hsa-miR-369-3p, hsa-miR-548a-3p, hsa-miR-1178-3p, hsa-miR-195-3p, hsa-miR-153-3p, hsa-miR-486-3p, hsa-miR-3148, hsa-miR-597-5p, hsa-miR-3146, hsa-miR-199b-5p,
hsa-miR-2355-5p, hsa-miR-759, hsa-miR-141-3p, hsa-miR-526a-5p, hsa-miR-3174, hsa-miR-374b-3p, hsa-miR-1282, hsa-miR-29b-1-5p, hsa-miR-548h-5p, hsa-miR-10b-3p, hsa-miR-4782-5p, hsa-miR-1206, hsa-miR-519a-3p, hsa-miR-3118, hsa-miR-523-3p, hsa-miR-3170, hsa-miR-548i, hsa-miR-548c-3p, hsa-miR-548o-3p, hsa-miR-556-3p, hsa-miR-758-3p, hsa-miR-15b-3p, hsa-miR-7-1-3p, hsa-miR-548a-5p, hsa-miR-4268,
hsa-miR-3185, hsa-miR-4291, hsa-miR-9-3p, hsa-miR-3129-5p, hsa-miR-1264, hsa-miR-1915-3p, hsa-miR-518d-3p, hsa-miR-519c-3p, hsa-miR-410-3p, hsa-miR-1179, hsa-miR-214-3p, hsa-miR-148a-3p, hsa-miR-138-2-3p, hsa-miR-520c-3p, hsa-miR-944, hsa-miR-675-3p, hsa-miR-664a-3p, hsa-miR-6838-5p, hsa-miR-4288, hsa-miR-610, hsa-miR-595, hsa-miR-499a-3p, hsa-miR-1229-3p, hsa-miR-708-3p, hsa-miR-573,
hsa-miR-548l, hsa-miR-766-3p, hsa-miR-2054, hsa-miR-146a-3p, hsa-miR-493-3p, hsa-miR-518e-3p, hsa-miR-381-3p, hsa-miR-1279, hsa-miR-497-3p, hsa-miR-199a-3p, hsa-miR-935, hsa-miR-598-3p, hsa-miR-518f-3p, hsa-miR-590-3p, hsa-miR-593-3p, hsa-miR-362-5p, hsa-miR-152-3p, hsa-miR-361-3p, hsa-miR-576-3p, hsa-miR-7-2-3p

microRNA set: PDLIM5
